Trachypithecus cristatus: curated Gene Ontology annotations
Source: UniProt-GOA
Evidence codes: ISS sequence or structural similarity

CCR6 chemokine receptor binding (molecular function, GO:0031731)
- DEFB1 (Beta-defensin 1): enables, ISS

chromatin binding (molecular function, GO:0003682)
- TFAM (Transcription factor A, mitochondrial): enables, ISS

identical protein binding (molecular function, GO:0042802)
- DEFB1: enables, ISS

mitochondrial promoter sequence-specific DNA binding (molecular function, GO:0001018)
- TFAM: enables, ISS

mitochondrial transcription factor activity (molecular function, GO:0034246)
- TFAM: enables, ISS

receptor antagonist activity (molecular function, GO:0048019)
- ASIP (Agouti-signaling protein): enables, ISS

type 1 melanocortin receptor binding (molecular function, GO:0070996)
- ASIP: enables, ISS

calcium-mediated signaling (biological process, GO:0019722)
- DEFB1: involved in, ISS

defense response to Gram-negative bacterium (biological process, GO:0050829)
- DEFB1: involved in, ISS

defense response to Gram-positive bacterium (biological process, GO:0050830)
- DEFB1: involved in, ISS

melanin biosynthetic process (biological process, GO:0042438)
- ASIP: involved in, ISS

mitochondrial respirasome assembly (biological process, GO:0097250)
- COX7A1 (Cytochrome c oxidase subunit 7A1, mitochondrial): involved in, ISS

mitochondrial transcription (biological process, GO:0006390)
- TFAM: involved in, ISS

negative regulation of adenylate cyclase-activating G protein-coupled receptor signaling pathway (biological process, GO:0106072)
- ASIP: involved in, ISS

neutrophil activation (biological process, GO:0042119)
- CAMP (Cathelicidin antimicrobial peptide): involved in, ISS

positive regulation of flagellated sperm motility involved in capacitation (biological process, GO:0060474)
- DEFB1: involved in, ISS

transcription initiation at mitochondrial promoter (biological process, GO:0006391)
- TFAM: involved in, ISS

cell surface (cellular component, GO:0009986)
- MBL2 (Mannose-binding protein C): located in, ISS

cytosol (cellular component, GO:0005829)
- CYCS (Cytochrome c): located in, ISS

extracellular region (cellular component, GO:0005576)
- DEFB1: located in, ISS
- CAMP: located in, ISS
- ASIP: located in, ISS
- MBL2: located in, ISS

membrane (cellular component, GO:0016020)
- DEFB1: located in, ISS

microvesicle (cellular component, GO:1990742)
- DEFB1: located in, ISS

mitochondrial inner membrane (cellular component, GO:0005743)
- COX4I1 (Cytochrome c oxidase subunit 4 isoform 1, mitochondrial): located in, ISS
- COX7A1: located in, ISS
- COX6C (Cytochrome c oxidase subunit 6C): located in, ISS
- COX8A (Cytochrome c oxidase subunit 8A, mitochondrial): located in, ISS

mitochondrial nucleoid (cellular component, GO:0042645)
- TFAM: located in, ISS

plasma membrane (cellular component, GO:0005886)
- MC1R (Melanocyte-stimulating hormone receptor): located in, ISS

sperm midpiece (cellular component, GO:0097225)
- DEFB1: located in, ISS

symbiont cell surface (cellular component, GO:0106139)
- MBL2: is active in, ISS

vesicle (cellular component, GO:0031982)
- CAMP: located in, ISS
